Gene list: hsa-miR-1258
Species: Homo sapiens
Database: Enrichr library TargetScan microRNA 2017
Set type: predicted targets of a microRNA
Resource: http://www.targetscan.org/

Genes (1606):
SNX1, KIAA1549, GPT2, CD2AP, ITPK1, RAB3B, CCNT2, EPB41L4B, NECTIN4, CASP14, YOD1, ZHX2, BCLAF3, ZIC4, LAMP2, ITGA2, CALML4, TMBIM1, MTMR4, GUCY1B1, BBIP1, LILRB3, CALCOCO2, SERTAD4, KHSRP,
FASLG, CREG2, STARD7, EVI5, SRGAP1, FXN, C5orf63, PHOX2B, UPP2, KDM1B, PKNOX2, LAMTOR3, KCNK17, RBM33, RICTOR, RAB4B, TBL1X, PIMREG, FBN1, E2F1, AGO4, GOLGA6A, CDC42SE1, ABCA10, HNRNPDL,
ZCWPW2, RMI2, VPS26B, VCAN, FKBP5, ZNF705A, ACAN, ANKRD34B, RANBP3L, OPA3, TMEM242, RPS23, RELT, L3MBTL1, ARHGEF9, CLEC4G, PTTG1IP, CDC23, ARHGEF38, CTDSP2, DSEL, SEMA3A, PSMD10, OCLM, STRN,
CASKIN2, NLRP1, TNFAIP8, CLSTN2, GRIA4, YARS1, TMED1, USH2A, TNFAIP2, PTPN18, SLC26A9, LRRC55, MPRIP, LYSMD4, TRIM25, AK5, RHOQ, DICER1, SLC18A1, RBMS3, RGSL1, PRR27, CDC42EP1, HACD3, BBS5,
GPR26, CCDC102B, BRI3, RSBN1, ERBB4, BNIP3L, ATP1B4, TSPYL4, DACH1, DENND6A, GFOD2, SSH2, MRFAP1, MRPL19, TECRL, LATS2, COL6A1, R3HDM1, PCNP, CHP2, CLTC, CSF1R, FOXJ3, CBX6, KRTAP1-1,
KRT85, SYT1, PTPRB, EML1, RAB3C, IKZF3, PRMT6, PCSK9, PHLPP1, BMP7, PRKACB, MARCHF1, TUBB4A, MYO6, ALKBH4, CARD11, ZNF805, POLH, SRD5A3, PPM1K, SERBP1, ZBED11, GTF3C3, RPRD1A, F2RL2,
B3GNT9, SETD5, IGSF9B, PRKCB, ALG2, ZFHX4, GPC6, INA, TDG, USB1, DBX2, SLC26A4, GOSR2, YAF2, TMEM215, SLC10A7, PDCD2, NCOR1, RPL22L1, CNTNAP3B, SMG6, TMEM127, SH2D4B, RIMBP2, BET1,
NHLRC3, MPZL1, PRP4K, GSTM5, IL1RAP, DLG5, HEG1, ERICH3, TRHDE, RIMS3, ITGAV, TRNAU1AP, ZNF555, FAM156A, APOOL, TMEM200B, PALM2AKAP2, NAALADL2, CRX, KCNIP1, DNAI4, MGA, HOOK3, TMEM154, PPP2R5E,
BACE1, LRRTM2, NTRK2, RPL36A, MYOZ3, TMBIM6, PARP3, SLC25A25, SFRP4, SLC30A6, SCN9A, FAM111A, SPAG6, CREB1, TDRD10, CCDC137, SRL, PLA2G4F, ZNF263, PLN, ARCN1, C11orf87, PGR, ITGBL1, PTCD3,
ASH1L, SLC22A8, STAG3L4, GUCY1A1, ARIH1, FIZ1, YEATS2, KATNAL1, CNKSR2, NSL1, MED29, OXTR, USP9X, CSTF2, PTGES, PPP1R12B, OSBPL8, SCN5A, KCNH1, ABCB8, CACNG4, SRSF1, SCAI, ZNF514, LDHAL6A,
KIAA1671, EIF2S3, MBP, NF1, BOC, SYNPO, ZNF33A, ZNF609, GPR107, POGLUT3, ZNF829, LARS1, RNF14, ARMS2, TPPP, CACNG1, EEIG2, CMTM4, ATP6V1D, WDR20, GRIN2A, GLUL, OPHN1, LMOD1, TAC1,
DNAAF5, MLLT6, GABRA1, KBTBD12, DNMBP, ZXDB, CHMP2B, LCLAT1, SEC16B, ZNF618, C8orf44-SGK3, GNA13, KLHL29, ZNF333, NEXMIF, XRN1, ZNF862, EXD2, SFT2D3, KIAA0040, CTSB, CAMK1D, ZNF100, LINC02913, TMED7-TICAM2,
KLHL23, ARK2C, HAUS1, TSHZ2, MFAP3, IPO7, AQP1, VAMP3, EDNRA, TASOR, ISLR2, MFSD6, FCRL5, LILRB5, ST6GALNAC5, DNAJC21, SLC4A10, ABLIM3, OTC, LXN, QTMAN, COG8, TUB, PTPN3, SSC4D,
SGO1, FLT1, C14orf119, PUM2, MTDH, PLPP5, SRGAP3, PAK5, GPBP1, DCTN4, CPM, EEF2K, SCN2B, DAPK1, HOXD10, PRDM2, ANKRD34C, ERCC4, SARM1, PBRM1, GCM2, CTBP2, VASH2, SDK1, EPB41L1,
ZNF519, PCYT1B, SIRT5, SLC25A45, PEX5L, TIPE2, MLPH, BACH2, RINL, FYCO1, TCAIM, GAPT, TNS1, NANOG, ATF3, UBE2H, KCNIP4, GALNT13, HSDL2, GFRA2, CHRAC1, GNG4, STX11, FECH, SUV39H2,
EPS15, STOM, SRPX2, CYB5D1, RASSF6, CRPPA, HOXC13, G6PC1, ZFHX2, ZDHHC8, CBX5, ZNF551, KCNMA1, L3MBTL4, SCAMP1, SOX11, IFIT3, SH3TC2, ARFIP2, TMEM170B, ARHGAP29, KPNA6, USP10, MYORG, FBXO47,
BSN, RBM14, TFDP2, ARHGAP1, TET3, NEK9, MOBP, ZNF322, PFKFB2, KLHL9, EIF4E, BICRAL, ALDH3B1, ASIP, ELOVL7, CARNMT1, PACSIN1, ANTXR2, ZNF665, EPHB1, PTCHD1, ANO5, ZNF629, ZEB1, KLF13,
SEMA4G, ZNF148, PEG3, CUL3, CALCRL, NUP50, GPM6B, TRIM36, CLEC2D, AHI1, PRKAR1A, LARP4B, CYLD, PRORP, SNAPC3, OAS3, FGF2, PLEKHG4B, SLC22A3, ARHGEF39, ITPRIP, MYH9, GOLGA6B, NPR3, PANK1,
EREG, SH3PXD2B, ASB16-AS1, ARNT2, NRXN1, RNF40, ZNF835, AP1G1, KRTAP5-7, SIK3, GASK1B, SLC9A5, MAPK9, KANSL1L, SP1, RETSAT, TDRKH, DNAJC25, TSPAN33, TRAM2, CDK17, RADX, PLCL1, FOXP4, KHDC4,
BRD10, ALPK2, SLC35E2A, GFRA1, ETS2, AOPEP, CSRNP3, SEPTIN14, PLEKHH1, LINC03122, GJB4, UBXN10, ARHGAP5, PYGO2, FZD3, UNC80, APBB2, SGSM2, ZC3H12B, PRXL2B, PTGER3, JKAMP, HDDC3, SLC2A2, AP1S3,
NFX1, ZIC5, BNC2, RORA, MFNG, SRSF10, ANKFY1, GREB1, TFCP2L1, TMCC1, SRRM4, GNA12, E2F2, ACTR8, SFMBT2, AHR, CDC16, ILF3, CELF3, ACVR1C, THEMIS, RHOV, KLHL32, IFNAR2, MEDAG,
STPG1, NAA40, EIF4EBP3, FGF12, TMEM106B, KCNK5, CENPP, RAB6B, H2BW2, TLL1, GRID1, SLFN11, ITGA6, ATP9A, KYAT3, EPHA4, BMPR2, KRABD5, FREM3, TGOLN2, FBLIM1, ZNF585A, RAB7A, NDUFB4, LAMB4,
NADK2, A1CF, MRTFB, FRS2, TMEM135, DOK6, PGM2L1, KRTAP5-4, WNT7B, FOXK1, IL16, PLCD4, TNFAIP1, SPRY3, CNPY1, IL10, SOX6, KIF3A, GDPD1, COX11, ATP6V0A2, DSG2, ZNF681, DISC1, NANOS1,
PLEKHA5, SLC35B4, CPSF2, PSMC2, ADNP2, PRICKLE1, AFMID, ZDHHC20, PIK3C2A, SQSTM1, TTPA, KCNK10, BID, RNF103, KRT77, SCN3A, CLCN5, CST7, SEMA6D, TIPE1, CCDC25, ZZEF1, LRATD1, MBLAC1, ZCCHC14,
GLIS3, RBM19, THRB, HDAC3, WRN, ZBTB26, LRRC25, LARP1, SLC11A2, SLC7A11, CRB2, TMEM161B, ATP2A2, AICDA, TTC7A, VTI1A, ADPRH, LYPD5, CASQ2, DNAJB14, ANKRD29, GULP1, NKX3-1, RSU1, MYO1B,
FCHSD2, PIP4K2A, LRRC1, PAX6, PDP2, MYPOP, MFSD8, DCLRE1C, S1PR3, MFAP3L, ASAP1, ZNF74, GREM1, RPN2, ITM2A, B3GAT1, UCP3, BAHCC1, LANCL1, YWHAZ, ZBTB7B, SPOCK2, NUFIP1, SRGAP2, EFEMP2,
TFPI, IL18BP, DACT3, HAPLN1, GOLGA6D, EIF4EBP2, TRANK1, REXO1L1P, ALKBH1, GAREM2, FAR2, TBC1D14, SUPT7L, MMAA, CHST3, RD3, CCDC88A, NAALADL1, PTCD1, PSD3, CDAN1, CAMK2D, ETNK1, PLXNA1, CTAGE1,
FLT3, TBATA, ADAMTS4, LNX1, CLCN6, PSAT1, C2CD5, TAB1, SEPSECS, PTPN20, NDUFS1, RNF141, LRRC58, SEMA4F, ZMYND11, SKAP2, FAM229B, ANKHD1-EIF4EBP3, WDFY1, RPTN, GABRG2, MAPK13, ATP6V1G1, GYG2, PGPEP1,
MKLN1, BEST3, CNTNAP3, AAK1, CA12, VAMP4, TTYH3, ZNF695, CCDC97, SYT13, MAB21L3, TMEM68, C1orf21, DDX52, UBE2L3, OTUD6A, ZNF670, PGLYRP4, AMZ1, HS6ST3, CKS1B, OLFML2A, SPATA13, COX18, RUNX1,
CKB, FXR1, KDM4B, CCNG2, RNF17, MAP3K7, TBX10, LMX1A, CCM2L, USP48, ELOVL2, CNNM3, LEF1, TCF12, TMLHE, ZNF587, SGMS2, TAF7L, UNC13D, ARID2, TAPBP, SIX4, TRIM2, CILK1, NUP210L,
EIF5A2, ZKSCAN3, FXYD4, KDM7A, APOLD1, TUSC1, ARSD, RIOK2, ZC3H6, MAPK1, GALNT8, ARB2A, SMC1A, TCF7L2, ABITRAM, DAG1, ATF7, NUDCD1, GEMIN2, DGKG, SLCO3A1, LCOR, CPN2, ZNF571, ASPH,
GNB1, SMAD5, ADRA2A, DNER, MTRNR2L3, GPR17, CAVIN2, RPL27A, DPYD, SH2D5, RGL2, NALF1, CLOCK, PLLP, EPB41L5, JPH3, DCC, DCAF13, ANTXR1, FOXO3, WDR89, BCL11A, IL17RA, PFAS, SAMD8,
PLCD1, TFAP2C, BLOC1S2, NSUN5, MALT1, MLEC, EIF5AL1, CBR4, EFEMP1, AKAP3, KALRN, IL13RA1, SEC23B, ALG1, ABCC9, NALCN, MME, EIF1AD, CFAP44, PPARA, PPIL6, SATB2, FOXO4, STOML1, CLIP2,
TMED7, THEMIS2, CLMN, CYP2U1, PIGC, TMEM132E-DT, GDPD4, MMP16, MED14, CCDC121, SGK3, ZNF705D, ROGDI, MPP3, TBC1D24, PLEKHM3, ZNF84, NCAPG, ZNF589, IL6R, BPHL, GDA, DIS3, UBAP1, PEX12,
AKT3, SELENOS, LRGUK, MEGF10, SLC24A4, C18orf32, LRP1B, FPR3, NHLRC2, CCDC141, AMPD3, TMEM87B, SLC35C1, KHNYN, MACROD2, RSPO2, MR1, CR1, PITPNA, PTGR3, AZIN1, HPS3, NBEAL2, IL3RA, PLEKHA8,
SLC25A21, PIK3C2B, PPARGC1A, IPPK, SFTPB, FZD5, LYVE1, PTPN11, FBXO46, DTX3, PAQR5, MCC, ARSF, PCSK1, RHBDL3, IPO8, PCBP2, ZBTB46, SLC22A5, ZCCHC17, DYRK1A, EXOSC2, C12orf76, LARP1B, ZBTB43,
ODR4, FOXN4, HNF4A, KIAA1143, EPOR, ZCCHC2, SH3BGRL3, PCDH7, ACBD7, NCMAP, CDH9, GIT2, KCNQ3, LRPAP1, SNX16, RALGPS2, LINC01600, CDK2AP1, RALA, GPRIN3, GTF2I, CACNA1E, VPS13D, ARHGEF10, RAX,
EPPIN-WFDC6, CALN1, MAFG, ST6GAL1, SDR42E1, PITPNM3, ARFIP1, BPTF, ERG, MAL2, MPPED2, ALPK3, NRP1, UBE2D4, WFDC5, SLC5A3, ZNF713, DOCK4, INAVA, ZNF585B, LAMC1, DCAF6, ATP7A, CSTPP1, TRIM13,
FMN1, NANOS2, IQCB1, TOMM22, SHISA9, FRMPD4, PINK1, AFF1, GCA, AQP5, SGCB, QKI, MVB12B, DNAL1, MIB1, SEC14L3, PARD3B, RPP38-DT, CTDSP1, ELF5, FAM13A, SLC28A1, KRABD3, CACNG3, CFAP300,
SLC16A2, PTGER4, GBP3, IVNS1ABP, NPAP1, TMEM167A, COL6A5, DNMT3B, RNF138, SPSB3, ZNF518A, ANKRD13C, FMO2, STK17A, ADPRHL1, SPATA46, C3orf38, SCRN1, NR4A2, SFRP1, ATP5MF-PTCD1, NABP1, CDCP1, CLCN4, CDC20B,
PRICKLE4, BDP1, CC2D1B, JAK3, ARG2, NFAT5, OTUD6B, MS4A3, RNF11, RGS22, CD80, SHISA6, TK2, GNG2, AHCYL2, TMEM14A, WNK1, ZNRF1, FAM156B, MACO1, MID2, MAP3K21, STXBP5L, GET4, STN1,
NWD2, EFHD2, PRH2, CABP4, ZNF776, SERPINB7, DAZAP2, XPNPEP2, PLA2G12A, NINJ1, SPATA6L, SEMA4C, RNF144A, RYBP, SND1, SLC30A7, PHF20L1, NOL12, RBM17, PIK3R2, RAPH1, EBLN2, TMEM132C, NRIP1, TMEM223,
PIGX, RCC1, SHISAL1, FAM199X, LEPROT, TMTC2, IFNAR1, PEA15, ARF6, ENPP4, PEAR1, ETV6, SEMA6A, CLIC4, RAB35, CTSS, PLCXD3, STEAP2, WIPF2, HSF5, MCFD2, MACF1, SMO, DAAM2, ATP2B3,
SNTB2, ZNF488, TCEANC2, ONECUT2, MRC2, PRLR, ENAH, PDYN, FMNL3, CELF2, KIAA0825, FBXO41, GABRA5, DLG3, FAM222A, PEX7, VSTM4, SEMA5A, NKTR, NEDD4L, USP38, ZNF549, FHAD1, TP73, ADM2,
SEPTIN6, CHAC2, CUL2, PRPF38A, IGDCC3, NSMCE3, GGA2, ENTPD7, TMEM184C, CABLES2, GPAM, ZDHHC9, MEX3A, DAPK2, KDM5B, PRR15L, WDR35, ATP13A3, SLC7A14, RB1, FAM234B, ARHGAP28, SPHKAP, SH3BP2, ANKH,
AJAP1, ZNF611, DDX18, VPS45, RAB3GAP1, HSPB7, SSX2IP, CYB5R2, SLC7A6, RLIM, RIOX2, VPS36, KAZN, EMX2, TFRC, FGD6, LILRB2, TMEM231, OSBP, ABHD14B, DPY19L2, ARMC8, CSTF3, LRRC8B, FASTKD2,
ITIH6, TEAD1, PDX1, ESYT1, TEK, NMUR2, NUDT21, ULBP2, ZBTB35, MEF2C, SHROOM4, BRWD1, PPP1R26, MAVS, PTPRE, CD274, CECR2, SOBP, POGK, CD34, DCLK3, ZNF365, NUTM2G, CD72, ZMYM1,
LRRTM4, CCDC8, UBXN7, USP13, PSMB2, HMGB1, PIK3R1, ATOSB, LGALS8, NR3C1, KLRG1, GXYLT1, ZNF189, TKFC, NSD1, DNAJC5B, ASCL1, BMPER, TMEM108, ANK3, PHYKPL, SCFD1, AKAP5, ORC4, PDF,
GYPE, FAXDC2, FETUB, PIK3IP1, LTAP1, H2AC4, CEP104, RALB, GABRA4, UBE2F, UBE4B, GALC, MYO15A, MLF2, PSCA, MPL, PCLAF, SLCO4C1, ATAT1, PAQR8, ADAM12, PARVA, C6orf132, NCBP1, PPARGC1B,
QRICH1, ADCY7, DLX4, SYT3, OCLN, OTULINL, GRM2, LPAR4, SLC9A6, SALL2, ZNF652, TOMM7, GLYATL1, INSR, TMEM53, ESRRG, FEM1C, C3orf70, ARF3, ANKRD40, KIF1B, SP4, PRKN, PECAM1, ZNF619,
DLGAP2, PTAFR, LDLRAD4, TRIB2, CRK, TMEM128, CMKLR1, MCM4, AMOTL1, FGA, TOR1AIP2, SMURF2, SYS1, EFCAB14, AARS1, CDV3, IL22RA1, GLIPR1, ATXN7L3B, FUT9, ZFP36L1, PHYHIPL, CPSF7, TC2N, HS2ST1,
ZNF83, CYP20A1, ZNF780A, TLR8, LAPTM4B, USP37, ZNF345, NANP, PTBP3, ZNF547, TTC9, TMED5, FOXI2, PHOX2A, ZNF706, NAA25, INSC, WARS2, SUSD6, RAB3GAP2, CSDC2, ISCA1, TRAF6, SSH1, SPEN,
SERINC5, PDE7B, DLG1, DNAJC16, PADI3, NDFIP2, HID1, NUDT4, MAMDC2, URB1, SAXO6, PBX1, ZNF770, CRTC3, ZFYVE27, CLDN8, ANKRD46, NPHP3, TENM2, ATXN1L, CNNM4, PAPOLG, CUX1, VCF2, ZNF502,
DCX, PTGFRN, KIF21A, SEC14L1, BEND6, EPN3, MBTD1, ZNF554, ARHGAP11B, IGF1R, GLYATL3, GIGYF2, NRG4, CRAMP1, ANGEL1, MAP6D1, ACTR3, YAE1, VIRMA, CDC42BPA, IL4R, LYRM2, RPL28, PDE11A, PCSK2,
SPTSSB, GK, SHC3, ZNF22-AS1, FBXO40, SH3BGRL2, MICAL3, PLAC4, CDK6, TAOK1, COL4A4, DOLPP1, SLC4A4, SLC6A15, TAFA4, TLL2, ANKRD12, FZD10, CPNE5, RBMS2, CPEB4, MMGT1, ING1, ZNF461, OR2H1,
CSMD1, GNG12, TMED10, ITPKB, ARSK, FTL, ZNF212, JUP, TRPV1, HAUS2, RPAP3, MITF, SLC35F1, TENT5C, MAP7D3, ZDHHC3, MALL, ATXN7L1, MYT1, RTL5, TRPC5, TP63, HCN1, GATC, AREL1,
KSR2, ARHGAP44, ELP5, MIEF1, SLU7, EXD1, PRDM16, IL17RD, ADAMTS9, NT5DC3, MSH3, HSPA1L, ATG12, TRIM39, ZNF655, EPG5, ZNF473, MAP3K5, TPM1, PLA2G4C, CLDN12, ANKS1B, IL15RA, MAPRE3, E2F8,
ZSCAN1, SAR1A, FOXK2, DIP2A, KCTD8, SC5D, WWTR1, ERCC6, XIAP, GJB2, ADAMTS6, MAP3K2, MYLK3, MPP7, GDF11, FBLN1, MOB3B, SNX29, DCAF8L1, NLN, PPP1R8, TRMT10B, MPEG1, EXPH5, AMER3,
VAMP1, SLA, NRK, ENOX2, PIK3CD, HNRNPU, WNK3, GNAO1, CTDSPL2, QRSL1, PRKD3, CEP63, LINC01565, MAPK14, MRPL43, SMARCAD1, MS4A1, PPM1A, TPM3, TSPAN2, HMGCS2, CEP126, CSAD, ANP32E, CD177,
IL18R1, DDX17, TMEM237, SHC4, TXNDC5, OLFM3, MEIOC, KLHL24, COX15, MCUR1, HERPUD2, CSNK1G1, PRKCA, NAT9, TMPRSS4, UBTF, CAPRIN1, ASPHD2, CYTH2, ZBTB44, PCYOX1, ANKRD16, JARID2, COG5, PTCH1,
CCNE2, LINC02872, RELCH, PSD4, SLC34A1, MMP12, SLFN13, OSBPL6, RAB38, CADPS, PGAP1, TMEM121B, POLDIP3, SPTB, LONP2, NUS1, VKORC1L1, OOSP2, AFF2, BBS7, TCEA1, AKR7L, SLC2A12, TM2D2, CLEC5A,
SLC2A13, BEND4, ACLY, NPFFR2, SGMS1, SEMG1, POPDC1, SHOX, RPP14, SIKE1, NDFIP1, SMYD5, PPP3R2, APH1B, LIN54, GOLGA6C, TICAM2, APOL6, USP47, ATG14, FOXL2NB, LIX1, PNMA5, TAF8, KPNA4,
CD79A, RUNX3, MTUS1, ALG10B, AK4, TNRC6B, PDGFRA, SPRTN, BCAS1, PALS1, ZEB2, ACTN2, RELA, GPATCH8, SHISA7, IGF2BP3, FYRD1, KLB, TGFBR1, TMEM44, MYO3B, F11R, AMMECR1, MDM4, SUB1,
OSBPL3, HDAC11, PRICKLE2, SERPINB8, CHCHD3, PCSK5, ARL17A, UBE2G1, ZNF516, ENTPD1, RPS6KA2, OPRK1, DUSP18, JUN, SMARCC2, GLIS2, VGLL3, PMP22, DFFA, ANXA3, PHF8, OBSL1, SPAG9, BTRC, CASD1,
NKAIN4, CRIPTO, CD83, MON2, GRAP, MLLT11
